Curated Gene Ontology annotations of one organism
Evidence codes: EXP inferred from experiment; IMP mutant phenotype; ISS sequence or structural similarity

caffeine synthase activity (molecular function, GO:0102741)
- BTS1 (7-methylxanthine methyltransferase 1): enables, EXP PMID:16333668
- TCM_042580 (Probable 7-methylxanthine methyltransferase 4): enables, ISS
- TCM_042584 (Probable 7-methylxanthine methyltransferase 3): enables, ISS
- TCM_042578 (Probable 7-methylxanthine methyltransferase 2): enables, ISS
- TCM_042587 (Probable 7-methylxanthine methyltransferase 5): enables, ISS

methyl jasmonate methylesterase activity (molecular function, GO:0030795)
- TCM_034089 (Probable jasmonic acid carboxyl methyltransferase 1): enables, ISS
- TCM_034091 (Probable jasmonic acid carboxyl methyltransferase 2): enables, ISS

negative regulation of cellular defense response (biological process, GO:0051245)
- L7TUW7 (NPR1-like3 protein): involved in, IMP PMID:24314063

cytoplasm (cellular component, GO:0005737)
- TCM_034089: located in, ISS
- TCM_034091: located in, ISS

nucleus (cellular component, GO:0005634)
- TCM_034089: located in, ISS
- TCM_034091: located in, ISS

Organism: Theobroma cacao
